# Orofaciodigital syndrome 1

Organism: Homo sapiens
Source: Enrichr library Rare Diseases AutoRIF Gene Lists
Set type: genes associated with a disease
Resource: https://amp.pharm.mssm.edu/geneshot/

Genes (74):
- ARL13B (ARF like GTPase 13B)
- B9D1 (B9 domain containing 1)
- BBS4 (Bardet-Biedl syndrome 4)
- BCR (BCR activator of RhoGEF and GTPase)
- C2 (complement C2)
- C2CD3 (C2 domain containing 3 centriole elongation regulator)
- CCP110 (centriolar coiled-coil protein 110)
- CDKL1 (cyclin dependent kinase like 1)
- CDKL2 (cyclin dependent kinase like 2)
- CDKL3 (cyclin dependent kinase like 3)
- CEP120 (centrosomal protein 120)
- CEP164 (centrosomal protein 164)
- CEP20 (centrosomal protein 20)
- CEP290 (centrosomal protein 290)
- CEP83 (centrosomal protein 83)
- CHAT (choline O-acetyltransferase)
- CLPS (colipase)
- COIL (coilin)
- COL1A2 (collagen type I alpha 2 chain)
- CPAP (centrosome assembly and centriole elongation protein)
- CPLANE1 (ciliogenesis and planar polarity effector complex subunit 1)
- DAP (death associated protein)
- DDX59 (DEAD-box helicase 59)
- FGF8 (fibroblast growth factor 8)
- FRY (FRY microtubule binding protein)
- FUZ (fuzzy planar cell polarity protein)
- GAL (galanin and GMAP prepropeptide)
- GBE1 (1,4-alpha-glucan branching enzyme 1)
- GLI1 (GLI family zinc finger 1)
- HP (haptoglobin)
- IFT38 (intraflagellar transport 38)
- IFT57 (intraflagellar transport 57)
- IFT88 (intraflagellar transport 88)
- INPP5E (inositol polyphosphate-5-phosphatase E)
- INTU (inturned planar cell polarity protein)
- KIAA0753 (KIAA0753)
- MKS1 (MKS transition zone complex subunit 1)
- MOS (MOS proto-oncogene, serine/threonine kinase)
- NEK1 (NIMA related kinase 1)
- OFD1 (OFD1 centriole and centriolar satellite protein)
- OTC (ornithine transcarbamylase)
- PAFAH1B1 (platelet activating factor acetylhydrolase 1b regulatory subunit 1)
- PCM1 (pericentriolar material 1)
- PKD1 (polycystin 1, transient receptor potential channel interacting)
- PKD2 (polycystin 2, transient receptor potential cation channel)
- PKHD1 (PKHD1 ciliary IPT domain containing fibrocystin/polyductin)
- RAPSN (receptor associated protein of the synapse)
- REN (renin)
- RP1 (RP1 axonemal microtubule associated)
- RP2 (RP2 activator of ARL3 GTPase)
- RPGR (retinitis pigmentosa GTPase regulator)
- RPGRIP1 (RPGR interacting protein 1)
- RPGRIP1L (RPGRIP1 like)
- SCLT1 (sodium channel and clathrin linker 1)
- SELL (selectin L)
- SHH (sonic hedgehog signaling molecule)
- STAR (steroidogenic acute regulatory protein)
- TBC1D32 (TBC1 domain family member 32)
- TBL1X (transducin beta like 1 X-linked)
- TCOF1 (treacle ribosome biogenesis factor 1)
- TCTN1 (tectonic family member 1)
- TCTN3 (tectonic family member 3)
- TIMM23 (translocase of inner mitochondrial membrane 23)
- TIMM8A (translocase of inner mitochondrial membrane 8A)
- TMEM107 (transmembrane protein 107)
- TMEM138 (transmembrane protein 138)
- TMEM17 (transmembrane protein 17)
- TMEM216 (transmembrane protein 216)
- TMEM231 (transmembrane protein 231)
- TRPM2 (transient receptor potential cation channel subfamily M member 2)
- TSC2 (TSC complex subunit 2)
- VANGL2 (VANGL planar cell polarity protein 2)
- WDPCP (WD repeat containing planar cell polarity effector)
- WNT11 (Wnt family member 11)
